# Myc (Myc proto-oncogene, bHLH transcription factor) (part 2 of 7)

Organism: Mus musculus
Source: UniBind robust binding sites
Method: ChIP-seq peaks with a well-placed motif match, within 1000 bases of a transcription start site; from most of the collection's experiments

Genes with a site, most supported first, continued:
Prdx4, Phf3, Rnf149, Nabp1, Mettl21a, Gm28982, ENSMUSG00000093843, Tmbim1, Cnppd1, Dnpep, Mrpl44, Hjurp, Dbi, 3110009E18Rik, Rbbp5, 6030442K20Rik, Gm9530, Tysnd1, Ddx50, Jmjd1c, Slx9, Cfap410, Csnk1g2, Fzr1, Nfyb,
Tcp11l2, ENSMUSG00000054027, Rlig1, Gns, Usp15, ENSMUSG00000099088, Gm4129, Morc2a, Tug1, Stc2, Phykpl, N4bp3, D930048N14Rik, Hspa4, Rapgef6, Zkscan6, Tmem107, Gps2, Bacc1, Tax1bp3, Emc6, Wdr81, Traf4, Ift20, Tnfaip1,
Usp32, Cisd3, Naglu, Ifi35, Gpatch8, 1810010H24Rik, Unk, Mfsd11, Foxk2, Polr1f, Susd6, Gm47941, Efcab11, Tdp1, Rps6ka5, Inf2, Pfkp, Zmynd11, AW209491, Zscan12, E2f3, Prpf4b, ENSMUSG00000113170, Fam120a, Thoc3,
Zfp346, Ddx46, Smad5, ENSMUSG00000098614, ENSMUSG00000098732, Fancc, Ptdss1, Zfp729a, ENSMUSG00000114923, Zfp493, Ice1, Tnpo1, Mrps30, ENSMUSG00000097411, Slc4a7, Oxsm, Parp2, Rpph1, Irf9, 2410022M11Rik, Ift88, Fam91a1, Arhgap39, Rps19bp1, Adsl,
Ano6, Kansl2, Tuba1c, Letmd1, ENSMUSG00000097827, Tfap4, Pam16, Nudt16l1, Gm16861, Ube2v2, Mapk1, Pcyt1a, Slc49a4, Kpna1, Plcxd2, Nfkbiz, Mrps6, Slc5a3, Gm49711, Scaf8, Gm21926, Rsph3a, Gm1604a, Mapk8ip3, Bltp3a,
Zfp523, ENSMUSG00000117171, Akap8l, Cyp4f41-ps, Zfp472, B3galt4, Mrps10, Ccnd3, Smchd1, Ypel5, Eml4, Foxn2, Zfp397, Hmgxb3, Pcyox1l, Ptpn2, Cep192, 4930549G23Rik, Tcf4, Acaa2, Bscl2, Ubxn1, Tmem109, Tle4, Jak2,
A930007I19Rik, Brd10, Exoc6, Wbp1l, Cnnm2, Nt5c2, Add3, Suv39h2, Ehmt1, Agpat2, Surf2, Surf1, Brd3, Abl1, Ciz1, Mtx2, Hnrnpa3, Gm24574, Nfe2l2, Itprid2, Slc43a1, Commd9, Mapda, Lcmt2, Tubgcp4,
Zscan29, Nfs1, Romo1, Neurl2, Pard6b, Prelid3b, Psma7, Ss18l1, Adrm1, Rgs19, Fndc3b, 6430590A07Rik, Tiparp, Mrpl24, Chtop, Them4, Rbm15, Ahcyl1, Dbt, Ptbp2, F3, Snora24, ENSMUSG00000104960, Lamtor3, Gm43689,
Stpg2, Syde2, Tmem67, Pip4p2, Mdn1, Shb, Ncbp1, Tstd2, Abca1, Dnajc25, ENSMUSG00000092345, E130102H24Rik, Ttc4, Hpdl, Kif2c, P3h1, AU022252, Mrps15, Adprs, Tmem234, Eif3i, Pigv, Clic4, Zfp46, Kdm1a,
Pank4, Pex10, Ssu72, Slc25a40, Tomm7, Tmub1, ENSMUSG00000105858, Nom1, Selenoi, Ost4, Pisd, Grsf1, Thap6, Tmem175, Gak, Gm35315, Pgam5, Triap1, Gatc, Fam216a, Gpn3, Camkk2, Gm43684, Ncor2, Nupr2,
Vkorc1l1, Rhbdd2, Znhit1, Mir8116, Ufsp1, Trip6, Wipi2, Mios, Ing3, Ahcyl2, Slc35b4, Fmc1, Ssbp1, Tpk1, Krcc1, Mir8112, Rmnd5a, Immt, Gm44771, Mrpl19, Dguok, Nagk, Zfp638, Zxdc, Kbtbd8,
ENSMUSG00000085413, Mitf, Rad18, Ogg1, Gm15492, Tmcc1, Gm43863, Ppfibp1, Leng8, D030047H15Rik, Epn1, Zfp667, Pvr, ENSMUSG00000090075, Zfp59, Yif1b, Rps11, Dbp, Tars3, Det1, ENSMUSG00000108791, Coa4, Lamtor1, Tomt, Rhog,
Tmem41b, 1110004F10Rik, ENSMUSG00000087621, Il4ra, Eif3c, Gm25579, Tacc2, Pstk, Trappc5, Gm45231, Gpat4, ENSMUSG00000103925, Gins4, Thap1, Leprotl1, Eri1, Spcs3, Ndufa13, Use1, Ankle1, Slc9a5, Ctcf, Dus2, Ddx28, Tango6,
Wwox, Dnaaf1, Hsdl1, Fbxo31, Cdt1, Fbxl12, Ubl5, ENSMUSG00000110915, Sc5d, Pcsk7, Rnf214, Pih1d2, Nkapd1, Fdxacb1, Cfap68, Acat1, Parp6, Aagab, Iqch, Aph1c, Gm17098, Adam10, Cilk1, Morf4l1, Armc8,
Cep63, Anapc13, Rbm15b, Rbm6, Slc26a6, Dhx30, Ptpn23, Mlh1, Epm2aip1, Higd1a, ENSMUSG00000111079, Praf2, Huwe1, Tmem131, Mrps9, Zfand2b, Ankzf1, Atg9a, Per2, Pam, Abl2, Cop1, Opn3, Chml, Cep170,
Sdccag8, Coq8a, Gm37542, D730003I15Rik, Pacc1, Zbtb2, Lats1, Slc60a2b, ENSMUSG00000097890, Mcm9, Septin10, Sowahc, Ado, Gamt, Dot1l, Fbxo7, ENSMUSG00000097692, Actr6, Mdm2, Nup107, Gls2, 4921536K21Rik, Dusp18, Xbp1, Ykt6,
Lgalsl, ENSMUSG00000092626, Ppp4r3b, Zfp692, Map2k3, Map2k3os, Fxr2, Gabarap, Slc25a11, Rnf167, Utp6, Pex12, Vmp1, Ptrh2, Ezh1, Eftud2, Dnaaf19, Smarcd2, Amz2, Map2k6, Prpsap1, Eif4a3, Sdc1, ENSMUSG00000096940, Ddx1,
Adi1, Cbll1, Hbp1, Atxn7l1, G2e3, Arid4a, 3110056K07Rik, Cipc, Calm1, Acot13, Tdp2, Wrnip1, Nol7, Ubqln1, Cdk20, ENSMUSG00000113696, Rfesd, Arsk, Skic3, Zfyve16, Kif2a, 3830408C21Rik, Ccno, Tmem267, 3110070M22Rik,
Sfmbt1, Timm23, Parg, Shld2, Txndc16, Gpr137c, Wdhd1, Socs4, Gm49150, Ktn1, Pip4p1, Hnrnpc, Rabggta, Mipep, Mipepos, Wdfy2, Mir8098, Gm2093, Rpl30, ENSMUSG00000115685, Azin1, Gm49077, Eif3h, Top1mt, ENSMUSG00000084864,
Pdxp, Mcat, Rapgef3, Rhebl1, Tamalin, A330009N23Rik, Dnaja3, Litaf, Zc3h7a, Ppm1f, Thap7, Gm49785, Dgcr8, Xxylt1, Atg3, Slc35a5, Nxpe3, Rcan1, Hmgn1, Tfb1m, 1700102H20Rik, ENSMUSG00000023809, Amdhd2, Ergic1, Cuta,
Zbtb9, Gm50253, Lemd2, Mtch1, Zfand3, Gm50019, Dpy30, Strn, Rmc1, Slc35a4, Apbb3, Fem1c, Impa2, Rad9a, Gm30082, Lrfn4, Klc2, ENSMUSG00000117710, Mrpl49, Fau, Mark2, Nxf1, Rab3il1, 1110059E24Rik, Abhd17b,
Tnks2, Mms19, Got1, Slk, Fam107b, Pter, Arrdc1, Sec16a, 0610009E02Rik, Kyat1, Gorasp2, Gm26558, Tlk1, Ldlrad3, Itpripl1, Snrnp200, 1810024B03Rik, Bcl2l11, Nanp, Tbc1d20, Rbck1, Eif6, Gm16098, Ttpal, Cse1l,
Ube2v1, Ptpn1, Zfp64, Zfp512b, Sec62, ENSMUSG00000097786, Ndufb5, Mrpl47, Alg5, Thbs3, Anp32e, Gphr, Gja5, Trim45, Eeig2, Cisd2, H2az1, Gtf2b, Plekhf2, Fbxl4, Atosb, ENSMUSG00000096974, Slc31a2, Pole3, 4933430I17Rik,
Sf3a3, Atp5if1, Gm12999, Smpdl3b, Tmem201, Cdk11b, Gm16023, Ccnl2, Dnajb6, ENSMUSG00000053121, Agbl5, Wdr1, Bod1l, Ube2k, Slain2, Cnot6l, Dipk1a, Kdm2b, Ccdc92, Zfp664, Gusb, Asl, Crcp, Tmem248, Tmem120a,
Actb, Rnf216, Usp42, Pan3, B3glct, Vps50, Tmem168, Zfp786, Pyurf, Tmsb10, Tex261, Snrpg, Arl8b, Irak2, Marchf8, Gm44957, Fbxl14, Necap1, Phb2, Emg1, Tigar, Dact3, 9330104G04Rik, Psenen, U2af1l4,
Gm49396, Pdcd2l, Faap24, Tsg101, Polg, ENSMUSG00000108599, Picalm, 2310010J17Rik, Rab6a, Arap1, ENSMUSG00000110239, Taf10, Sbf2, Eif4g2, Gm44777, Gde1, Sbk1, Rabep2, Ino80e, Hirip3, Zfp553, Ctsd, Pnpla6, Golga7, Gm45412,
Lsm1, Bag4, Plpbp, ENSMUSG00000091154, Nek1, Cope, Ddx49, Smad1, Phaf1, Ap1g1, Vac14, Atmin, Mir7237, Spg7, Nup133, Gm45890, Med17, Chek1, H2ax, ENSMUSG00000105072, Hmbs, Zpr1, Ppp2r1b, Man2c1, Man2c1os,
Fam219b, ENSMUSG00000097445, Ints14, Cgas, Pcolce2, Gm16127, Nphp3, Gm33054, Wdr82, Ctnnb1, Zbtb47, ENSMUSG00000097820, Limd1, Idh3g, Ssr4, Yipf6, Tsr2, Sema4c, Asnsd1, Gm28551, Asdurf, Creb1, Bard1, Retreg2, ENSMUSG00000104497,
Rnu4atac, ENSMUSG00000107722, Ralb, Slc35f5, Ubxn4, Nuak2, Snrpe, Adipor1, Uchl5, Gm29170, Cenpl, Dars2, Hsd17b7, 3110045C21Rik, H3f3a, H3f3aos, Sde2, Ppp2r5a, Epb41l2, Sec63, Vps26a, Ube2d1, Cisd1, Adarb1, Cdc34,
Gpx4, Stk11, Cactin, ENSMUSG00000112110, Washc4, Zdhhc17, Osbpl8, Cpsf6, ENSMUSG00000087163, Atp5f1b, Snord59a, ENSMUSG00000111947, Sf3a1, Ccdc157, Nudcd3, A730071L15Rik, Ppp3r1, Rel, Rtn4, Mir7671, Zfp672, Trim17, H2ac25, H2bc26, Trim11,
2310058D17Rik, Flcn, ENSMUSG00000087249, Nt5m, Mief2, Mir5100, Ulk2, Phf23, Myo1c, Bltp2, Rad51c, Tex14, Supt4a, Tob1, Aarsd1, Prkca, Lgals3bp, Mcrip1, Nol10, ENSMUSG00000114024, Grhl1, Dock4, Zfp277, Frmd6, ENSMUSG00000113900,
Mideas, Dync1h1, Gm35558, Tedc1, Esyt2, Exoc2, ENSMUSG00000056257, Slc35b3, ENSMUSG00000096932, Gm33195, Ninj1, Auh, Rab24, ENSMUSG00000098328, Lpcat1, Bdp1, Camk2g, Gm30108, Pde12, ENSMUSG00000096052, Mir7672, Appl1, Glud1, Cnih1, Gm48933,
Mettl17, Spryd7, Dleu2, Rhobtb2, ENSMUSG00000114446, Rimoc1, Oxct1, ENSMUSG00000087221, Mtmr12, Otulinl, Cox6c, Gm34529, Rnf139, Gm49356, Asap1, Sharpin, Maf1, Eif3d, Gcat, Gm20324, Zcrb1, Pphln1, Gm38144, Lima1, Zfp740,
Zfp263, Gnb1l, Rtl10, Lsg1, Pak2, Itgb5, Eaf2, Donson, Gm10785, Cryzl1, Rsph3b, Gm49719, 6330415G19Rik, Mlst8, Meiob, Rnf8, ENSMUSG00000098374, ENSMUSG00000117376, Trim39, Vmac, Ndufa11, Ppp4r1, Ankrd12, Zbtb14, Prkce,
Msh6, Arhgap12, Gypc, Apc, Commd10, ENSMUSG00000117588, Txnl1, Chka, ENSMUSG00000082848, Rin1, Pacs1, Snx15, Gpr137, Bad, Polr2g, Fen1, Tmem258, Cutc, Cox15, Erlin1, Pcgf6, Zdhhc6, Vti1a, Ccdc186, Atrnl1,
Rab11fip2, ENSMUSG00000091378, Frmd4a, Hacd1, Dnlz, Snapc4, Pmpca, Entr1, Miga2, Niban2, Gm13523, Rab14, Ttc21b, Atf2, Cwc22, Zdhhc5, Dgkz, Hsd17b12, Prr5l, Cstf3, Vps18, Snord110, Cds2, Slc35h1, Ppdpf,
Dnajc5, ENSMUSG00000082766, Nceh1, Rab33b, Gm38160, Exosc8, Clk2, Snapin, Rbm8a, 6330549D23Rik, Atxn7l2, Sars1, Slc72a1, Cnn3, Tet2, Ppp3ca, ENSMUSG00000105676, Pdlim5, Aco1, Tzmp1, Topors, Bag1, Chmp5, Dcaf12, Stoml2,
Fbxo10, Ttc39b, Nfia, Usp24, Orc1, Prpf38a, Ago3, Psmb2, Rbbp4, Zbtb8os, Snora73a, Snhg3, Aunip, Alpl, Ctnnbip1, Kcnab2, Dffb, Cep104, Rer1, Morn1, Dbf4, Phtf2, Tmem60, ENSMUSG00000104190, 1700096K18Rik,
Lmbr1, ENSMUSG00000097561, Cgref1, Ppm1g, Nelfa, Man2b2, Rbpj, Scfd2, Hopx, Mob1b, Gm9958, Mthfd2l, Cops4, ENSMUSG00000087786, Abraxas1, Gm43514, Idua, Ankle2, ENSMUSG00000104970, Mmab, Mvk, Ppp1cc, Anapc7, Vps33a, Scarb1,
Gm6598, Fzd9, Orai2, Plod3, Foxk1, Daglb, Usp12, ENSMUSG00000104845, ENSMUSG00000098525, Zfp800, Atp6v1f, Stmp1, Cbx3, Plekha8, Prdm5, ENSMUSG00000085689, Gng12, ENSMUSG00000053442, Mrpl35, Usp39, Sec61a1, Gm44430, ENSMUSG00000045095, Mlf2, Etv6,
Bicd1, Ppp6r1, Gm44878, Zscan22, Gm45508, ENSMUSG00000097266, Plaur, Dedd2, Pld3, 2310022A10Rik, Zfp84, Usf2, Uba2, Zfp141, Plekha4, Ppp1r15a, Herc2, Gm34121, ENSMUSG00000109383, Eed, E230029C05Rik, Aqp11, Snord14a, Rps13, Gga2,
Kdm8, Armc5, Zfp511, Tubgcp2, Mir210, Pnpla2, Ctxn1, Ing1, Gsr, Lonrf1, Asah1, Wwc2, Mast3, Nr2f6, Large1, Tom1, Gm45822, G430095P16Rik, N4bp1, Zdhhc1, Zfp90, Cyb5b, Exosc6, 6430548M08Rik, Rnf166,
Ctu2, Mtmr2, Ldlr, ENSMUSG00000097155, Zfp653, Gm16845, Gm49318, Ecsit, Septin7, Dmxl2, Fbxo22, Rpp25, Pif1, Polr2m, Tmod3, Elovl4, Gk5, Rnf7, Nmnat3, Rnf123, Arih2, Nbeal2, Lztfl1, Hprt1, Vma21,
Fam90a1b, Apoo, Snx12, Uprt, Cox7b, Atp7a, Chmp1b2, Tent5d, Fam120c, A230072E10Rik, Atp6v1h, Mcm3, Uggt1, Tsga10, Gm26805, Arpc2, Ilkap, Zfp281, Platr23, Cdc73, Ro60, Shcbp1l, Dhx9, Tiprl, Pfdn2,
Nit1, Akt3, Lbr, Tgfb2, Gm29491, Slc30a1, Tab2, Reps1, Mfsd4b3-ps, Ostm1, Lrrc20, Sar1a, ENSMUSG00000112581, Rhobtb1, A930033H14Rik, Gatd3a, Pwp2, Arid3a, Atp5f1d, Mob3a, Izumo4, Timm13, Zbtb7a, Nfic, Hcfc2,
Usp44, Slc35e3, Mrps24, Ubtd2, Stk10, Mgat1, Rufy1, ENSMUSG00000106175, Tom1l2, Drc3, Ndel1, Nlgn2, Spns2, Srr, Smg6, Rpa1, Smyd4, Pitpna, Ccnq, Ppm1d, Tbkbp1, Gna13, Gm11696, Wipi1, Prkar1a,
Cyth1, Ldah, ENSMUSG00000112694, E2f6, Rock2, Klhdc2, Fut8, ENSMUSG00000112150, 1700064M15Rik, Cpsf2, Ndufb1, Ppp2r5c, Brf1, 9230104M06Rik, Crip2, H2ac15, H2bc15, ENSMUSG00000105580, H2ac4, ENSMUSG00000106203, Gm15908, Ssr1, Ctsl, Zfp729b, Tent2,
Zbed3, Gtf2h2, Srek1, Mtrex, Dhx29, Uqcc5, Chd8, Mphosph8, Btf3-ps18, Dgkh, Tbc1d4, Ubac2, ENSMUSG00000102112, Rictor, Amacr, Zfp622, Trio, Ropn1l, Gm49208, Fbxo32, Gm15943, Tonsl, Zfp7, Gm49527, Triobp,
Micall1, Maff, Gtpbp1, Zc3h7b, Aco2, Phf5a, Tmem106c, Larp4, ENSMUSG00000100084, Nr4a1, Myg1, ENSMUSG00000005983, Ift38, ENSMUSG00000103481, Glyr1, Ubn1, Carhsp1, Usp7, Marf1, Prkdc, Mcm4, Dgcr2, Gm20518, Camk2n2, Atp13a3,
Umps, Gm15829, Golgb1, Gm49599, Arl6, 4930547E14Rik, ENSMUSG00000116927, Acat2, Pkmyt1, Wdr90, Smim29, ENSMUSG00000116884, Ilrun, Anks1, ENSMUSG00000117050, Ccdc167, ENSMUSG00000117434, Pknox1, ENSMUSG00000093323, Ring1, Mir219a-1, Gm26940, Mir219c, Atf6b, Nelfe,
Skic2, Cenpq, Mmut, Zfp318, Kdm4b, Fbxo11, Slc39a6, Elp2, Pik3c3, Map3k2, Etf1, Pura, Ankhd1, Gnpda1, Prrc1, Rps14, Grpel2, 1500015A07Rik, Mbd2, Mbd1, Gstp1, Mrpl11, Stip1, Mta2, Asrgl1,
ENSMUSG00000024658, Mrpl16, Ostf1, Nmrk1, Apba1, Rpp30, Ubtd1, Borcs7, Eno4, Nanos1, Grk5, Nudt5, Cdc123, Arl5b, Nsun6, Anapc2, Ssna1, Man1b1, Pkp4, Ckap5, Cry2, Rpusd2, Nusap1, Oip5, Ncaph,
Anapc1, Samhd1, Actr5, Tomm34, Gnasas1, ENSMUSG00000098342, Lsm14b, Prkci, Pfn2, Mef2d, ENSMUSG00000064796, Gm21960, Terc, Dclre1b, Ap4b1, Gm43064, Csf1, Tmem167b, Cyp2u1, ENSMUSG00000097761, 1810013D15Rik, Cth, Virma, Tmem64, C9orf72,
ENSMUSG00000084828, Gne, Msantd3, Slc44a1, Ptbp3, Zdhhc21, Plaa, Dock7, Lrrc42, Ift25, Mob3c, Slc2a1, Ppie, Thrap3, AU040320, Ncdn, Ak2, Tmem39b, Srsf4, ENSMUSG00000070717, Tmem222, Gpatch3, Mtfr1l, Zbtb40, Ddost,
Crocc, Gm13067, Lrrc47, Tprg1l, Pex1, Rbm48, Preb, Yes1, Tapt1, Gm42984, N4bp2, ENSMUSG00000052154, ENSMUSG00000087541, Zfp644, Gm28039, Gm42651, Limk1, Spacdr, Sun1, Baiap2l1, Dmrt1i, Atp5mf, Pon2, Capza2, Tmem209,
Ssmem1, Casp2, Hnrnpa2b1, Tigd2, Dctn1, Cracr2a, Foxm1, Rhno1, Borcs5, Caprin2, Zbtb45, Napa, Qpctl, Snrpd2, Ercc2, Zfp526, Sertad1, Ankrd27, Ctu1, ENSMUSG00000108783, E2f8, Idh2, Mex3b, Tmem126a, Gm44907,
Rsf1, Aamdc, Relt, Rrm1, Arl6ip1, Nupr1, Gm57854, Bckdk, Bag3, Echs1, Cd151, Nap1l4, Ccl25, Elavl1, Slc25a15, 1810012K16Rik, Micu3, Mir7666, Cfap97, Trappc11, Rwdd4a, Tmem192, Gm45242, Zfp930, Gmip,
Ocel1, Tbc1d9, ENSMUSG00000074228, Scoc, Ddx39a, Calr, ENSMUSG00000087685, Fbxw9, A230103J11Rik, Kifc3, Cbfb, Tmem208, Fbxl9, Fhod1, Pla2g15, Smpd3, Mbtps1, Mvd, Ccsap, Yap1, Gm45494, Zfp317, Pin1, Slc44a2, Gm39302,
Tmed1, Nfrkb, Stt3a, Gm26787, Tbcel, Skic8, Snupn, Anp32a, Tipin, Dennd4a, Zfp609, Lysmd2, ENSMUSG00000065037, C920006O11Rik, Slc25a36, Faim, Hyal2, Gm9917, Trex1, Maoa, Cdk16, Las1l, Cstf2, Slc25a53, Ap1s2,
Msl3, Imp4, Vma22, Hs6st1, Poglut2, Bivm, Bzw1, Abcb6, Armc9, Eif4e2, Ndufa10, Fam174a, Zbed6, Zc3h11a, Klhl12, Gm37935, Rnpep, Tsen15, Pigc, Gm38304, Scyl3, Fh1, Ginm1, Cdk19, ENSMUSG00000038491,
Man1a, Gm16998, P4ha1, Slc25a16, Gnaz, Agpat3, Polrmt, Pcsk4, Reep6, Mknk2, Dapk3, Dram1, Socs2, Yeats4, Gm48772, Tbk1, Znrf3, Gm12043, Xpo1, Nprl3, Fbxw11, Wwc1, Maml1, Xtbd1, Irf1,
Cdc42se2, Cnot8, Akap10, Cox10, ENSMUSG00000087497, Rangrf, Aurkb, Kcnab3, Camta2, Smtnl2, Crk, Abr, Zfp207, Rffl, Bcas3, Mtmr4, Scpep1, Pcgf2, Ormdl3, Rab5c, Retreg3, Tubg1, Rpl27, Fdxr, Mif4gd,
Slc38a10, ENSMUSG00000085636, Hgs, Arl16, Gps1, Ccdc57, Mettl28, Srp54a, Klhl28, Togaram1, Atl1, Map4k5, Sipa1l1, Rbm25, Nek9, Ttll5, Erg28, Tecpr2, Cinp, Gm15996, Clba1, Tex22, Mta1, Ero1b, H2bc4,
H2ac6, Naa35, Ptch1, Zfp738, Homer1, Smim15, Arl15, Pofut4, Polr3a, Dcp1a, Styx, Abhd4, Gm8971, Bnip3l, Lrch1, Naa16, Sugt1, Vps13b, Oxr1, Sqle, Ccdc166, Tmem184b, Pacsin2, Lncppara, Gramd4,
Tubgcp6, Hdac10, Dennd6b, Slc38a1, 4930578M01Rik, Mcrs1, 1700120C14Rik, Prpf40b, Gm49494, Spryd3, Trap1, Txndc11, Dnm1l, Ap2m1, Abcf3, Gm15760, Lrch3, Abhd10, Mrpl39, Runx1, Morc3, 1600002D24Rik, Psmg1, Brwd1, ENSMUSG00000117289,
Prdm15, C2cd2, Serac1, Gtf2h5, Mpc1, Zfp948, Taf11, Atp6v1g2, Nfkbil1, Trim26, Cdc5l, B230354K17Rik, Tomm6, Tomm6os, Rab5a, Rfx2, Slc30a6, Srbd1, Rhoq, Mapre2, Rprd1a, Epb41l4aos, Gm23639, Csnk1g3, Dctn4,
Rbm22, Epg5, Rbfa, Kmt5b, Drap1, AI837181, Incenp, ENSMUSG00000118100, Gm50324, Atad1, Pank1, Fbxw4, Nfkb2, Ankrd16, Fbh1, Nsmf, ENSMUSG00000092845, Uap1l1, Edf1, Rabl6, ENSMUSG00000086779, Dipk1b, Gsn, Cd44, Eif3m,
Dnajc17, Zfyve19, Stard9, Myef2, Pcna, ENSMUSG00000087377, Mkks, Slx4ip, Gm56450, Ttll9, Uqcc1, Rab5if, 5430405H02Rik, Ift52, Ncoa3, Gm11464, Rnf114, Rtf2, LOC118568483, Vapb, Npepl1, ENSMUSG00000098535, Osbpl2, Ythdf1, Spry1,
Gm42922, Larp1b, Maml3, 1700007F19Rik, ENSMUSG00000104586, Zbtb7b, Adar, Txnip, Trim33, Gstm1, Psma5, ENSMUSG00000085102, Gclm, Sec24d, Sec24b, Papss1, Selenof, Hs2st1, Rusc2, Arhgef39, ENSMUSG00000046145, Kdm4c, ENSMUSG00000085482, Ak4, Slc35d1,
Magoh, Gpbp1l1, Gnl2, Xkr8, Rcan3, Hp1bp3, Szrd1, Zbtb17, Mfn2, Thap3, Gm43566, ENSMUSG00000107277, Letm1, Sepsecs, Anapc4, Gm43323, Apbb2, Dcun1d4, Rasl11b, Rchy1, Gm9484, ENSMUSG00000099061, Gm29464, Ficd, Gm38102,
Kctd7, Tyw1, Tmem270, Styxl1, Mdh2, Gpc2, Stag3, Gm43720, Ccz1, ENSMUSG00000093856, Arpc1b, Coxfa4, Luc7l2, Zfp398, Zfp862-ps, Malsu1, Tmem150a, Mrpl53, ENSMUSG00000087578, Txnrd3, Iqsec1, Tmf1, Edem1, Washc2, 9530062K07Rik,
Zfp637, Zfp248, Bid, M6pr, Tpi1, Cdca3, Usp5, Kras, Gm15706, Chmp2a, Ehd2, Itpkc, Eid2, Eid2b, Zfp382, Arhgap33, Tmem143, Syngr4, Mef2a, Synm, Chaserr, Vps33b, Blm, Ints4, Uvrag,
Gm45185, Arrb1, P2ry2, Mical2, Tufm, Ppp4c, Zfp688, 1700008J07Rik, Fam53b, B4galnt4, R74862, Fadd, Insr, Dlc1, Vps37a, Cnot7, Samd1, Hook2, Trir, Vps35, Orc6, Txnl4b, Dhx38, Gabarapl2, ENSMUSG00000074052,
Rpl13, ENSMUSG00000064450, Abcb10, Pard3, Panx1, Anln, Fdx1, Rdx, Parp16, Ca12, Mto1, Gm17324, Ppp2r3a, Inka1, Gm37401, Tgfbr2, Ss18l2, 1810030O07Rik, Emd, Igbp1, Rlim, Prps1, Gnl3l, Sms, Arfgef1,
Lmbrd1, Fam168b, Cnnm4, Nck2, Uxs1, Stat1, Ccnyl1, Ift54, Tsn, Insig2, Gm37174, Ccdc93, Dstyk, Ube2t, Aspm, Rgl1, Acbd6, Klhl20, Tada1, Uap1, Gm37748, Pcmt1, Ppil4, Heca, Echdc1,
ENSMUSG00000110830, Cep57l1, Gopc, Dnajb12, Hk1, Zfp365, Zfp280b, Lss, Mier2, Map2k2, Hmg20b, Mfsd12, Ikbip, Apaf1, Eea1, E2f7, Helb, Lrp1, Naca, Slc35e4, Tbc1d10a, ENSMUSG00000086839, Purb, Rab1a, Sanbr,
Cdkl3, Fnip1, 2310033P09Rik, ENSMUSG00000072898, Natd1, B9d1, ENSMUSG00000060808, Elp5, Kif1c, Inca1, Taok1, Crlf3, Dynll2, Spop, Zfp652, Zfp652os, Rara, Acly, Tcam1, Bptf, Ube2o, Mir1932, Pcyt2, Cenpx, Lrrc45,
Rfng, Rab10, Rhob, Rnaseh1, Gm29541, Prkar2b, Tmx1, Pcnx4, Rdh11, Gstz1, Pomt2, Zc3h14, Cdk13, H2ac8, ENSMUSG00000104771, BC005537, Gmds, ENSMUSG00000113965, ENSMUSG00000114638, Mcur1, Jarid2, Nhlrc1, Spin1, Macroh2a1, Rhobtb3,
Zcchc9, Arsb, Gm47210, Gfm2, Nsa2, Pde4d, Gm32307, Selenok, Ghitm, Ap5m1, Exoc5, Psme1, Tnfrsf19, Pbk, Ppp3cc, Cog3, Slc25a30, Rgcc, Wbp4, Elf1, Lmbrd2, Skp2, Washc5, Nsmce2, Cyc1,
Josd1, ENSMUSG00000116125, Xpnpep3, St13, Smdt1, Bcdin3d, Dip2b, Dazap2, ENSMUSG00000097093, Ypel1, ENSMUSG00000116777, 4632428C04Rik, Hes1, Fam43a, Senp5, Wdr53, Fbxo45, Lmln, Lrrc58, Ifnar1, Gart, Dop1b, Dyrk1a, Pgp, Pigq,
Glo1, Zfp81, Angptl4, Rgl2, Ubr2, Sgo1, Mpnd, Man2a1, Arhgap28, Cdc42ep3, Atl2, Ammecr1l, Reep5, Nedd4l, ENSMUSG00000117739, Ccs, Ccdc87, B4gat1, Gm50388, Sart1, ENSMUSG00000117959, Cdca5, Zfpl1, Atg2a, Rcor2,
Ints5, Vps37c, Cep78, C130060C02Rik, Sgms1os1, Fgfbp3, Ldb1, Pitx3, 4833438C02Rik, Sec61a2, ENSMUSG00000085818, Atp5f1c, Kin, Rbm17, Tprn, Sapcd2, Camsap1, Gm13563, Odf2, Endog, Ier5l, Ncs1, Gm37169, Phf19, Plekha3,
Sestd1, Clp1, Arfgap2, Lpcat4, Gchfr, AV039307, Ttbk2, Naa20, Pofut1, Plagl2, Mapre1, Cbfa2t2, Gss, ENSMUSG00000085010, Dbndd2, Pcif1, Zbtb46, Prpf6, Pcmtd2, Acad9, Anxa5, 1810062G17Rik, Mir7009, Ufm1, Gfm1,
Arhgef2, Pygo2, Rab13, Rps27, Adamtsl4, ENSMUSG00000097204, Pkn2, Gm43646, Lmo4, Sh3glb1, Prkacb, Dnajb5, Rnf38, Tmeff1, Rnf20, Wdr31, Cdk5rap2, Psip1, Itgb3bp, Pgm1, Rnf11, Pabpc4, Map3k6, Fbxo42, Efhd2,
Lzic, Nmnat1, Spsb1, Faap20, Hycc1, Fastk, Nub1, ENSMUSG00000101678, Gtf3c2, Ppp1cb, Gm43312, Poln, Haus3, Htt, Grpel1, 2210406O10Rik, Bloc1s4, Gm43701, Nfxl1, Uba6, Bmp2k, Lrrc8d, Pcgf3, Fgfrl1, Tmem116,
Brap, Pptc7, Ogfod2, ENSMUSG00000085433, Ubc, Gm10382, Fam20c, Zfp12, Eif2ak1, Gm42791, 5930430L01Rik, Rbm28, Smo, Mtpn, Atoh8, Aup1, Htra2, Paip2b, Tprkb, Nat8f1, Snrnp27, Jagn1, Kdm5a, Fkbp4, Gm10069,
ENSMUSG00000107946, Magohb, Gm44958, Wbp11, BC049715, Fgfr1op2, Ints13, Tfpt, Prpf31, Lig1, Zswim9, Nop53, ENSMUSG00000093249, Zc3h4, Fam98c, ENSMUSG00000099098, Tbcb, Polr2i, Pepd, Odad1, Saal1, Spty2d1, Gm32031, Gm2788, Nsmce3,
Gm45102, Nr2f2, Pex11a, Wdr93, Fhip1b, Gm45885, Nucb2, Zfp668, Prss36, Nsmce4a, Zranb1, Chid1, Ap2a2, Mcoln1, Cln8, Ikbkb, Rnf170, Hook3, Gm45692, Tusc3, Acsl1, Fbxo8, Cep44, Atp6v1b2, Slc18a1,
Yjefn3, Rab3a, Bst2, Fam32a, Dok4, E2f4, Mphosph6, ENSMUSG00000074065, Cog2, Dync2h1, Rp9, ENSMUSG00000111673, Oaf, Arcn1, Tmem25, Gm48702, Sik3, Dixdc1, Ddx10, Etfa, Ppcdc, Edc3, Clk3, Hacd3, Snx1,
Atosa, Elovl5, Cep70, Gm38327, Ryk, Manf, ENSMUSG00000090207, Nprl2, Cyb561d2, Elp6, Clasp2, Golga4, Pomgnt2, ENSMUSG00000111873, Ndufb11, Rbm10, Uxt, A230072C01Rik, Zdhhc9, Mmgt1, F8, Fundc2, Foxo4, Ogt, Kdm5c,
Sat1, Zrsr2, Hccs, Gm15246, 1700066M21Rik, 4930558J18Rik, Als2, 2810408I11Rik, Fn1, Apol7d, Farp2, Ptpn4, Acbd3, Tmem63a, Wdr26, 1700034H15Rik, A130010J15Rik, Abracl, Ifngr1, Map3k5, Rnf146, Gm30698, Fig4, Smpd2, Ppil6,
Afg1l, D830039M14Rik, Hk1os, Rab36, Cstb, Ric8b, Castor1, Kremen1, Peli1, Ahsa2, 1700030C12Rik, Gm47279, Rars1, Clk4, Msantd5l, Slc22a5, P4ha2, Tnip1, ENSMUSG00000087347, Zfp39, ENSMUSG00000086063, Snap47, Jmjd4, Usp22, Cenpv,
Cyb5d1, Naa38, Acadvl, Ctns, Shpk, Timm22, Phf12, Spag5, Xylt2, Gm11542, Cbx1, Pip4k2b, Mir8102, Fbxl20, Msl1, Klhl10, Nt5c3b, Slc25a39, Ccdc43, Hexim1, Tex2, Mtnap1, Vcf1, Ttyh2, Grb2,
Cbx2, Chmp6, Trappc12, Heatr5a, Sav1, Gpr135, Gm48242, Entpd5, Bbof1, Ylpm1, Ahsa1, Vipas39, ENSMUSG00000106561, Atg2b, Gskip, Siva1, Zkscan8, H2ac14-ps, H2bc14, H2bc8, D930007J09Rik, Nsd1, ENSMUSG00000102282, Msh3, Dhfr,
Nnt, ENSMUSG00000116207, Ndst2, Nt5dc2, Ogdhl, Cpap, Zmym5, ENSMUSG00000115627, Trim35, 1700001G11Rik, Dnajc3, Rpl37, Ttc33, ENSMUSG00000087532, Ndufb9, Tatdn1, Zc3h3, Gpaa1, Myh9, Eif3l, Arfgap3, Cpne8, Cox14, Atf1, Rarg,
Snn, Psmd2, 2510009E07Rik, Map3k13, Rfc4, ENSMUSG00000116733, Opa1, Rnf168, 1700007L15Rik, Mir155hg, Mis18a, Synj1, Cep43, Igf2r, Chd1, Ppp2r1a, Gm49761, Zfp53, Spsb3, Nubp2, Tsr3, Gnptg, Mettl26, Sik1, Nrm,
ENSMUSG00000089849, Ubxn6, Ranbp3, Alkbh7, Gtf2f1, ENSMUSG00000109739, Rab12, Fez2, Gm17315, Ttc7, 4833418N02Rik, Jcad, Svil, Zfp438, Zeb1, ENSMUSG00000063087, ENSMUSG00000103138, ENSMUSG00000097440, Wdr33, Gm10548, Lars1, ENSMUSG00000114210, Smad7, Ctif, Tmx3,
Aip, Ap5b1, Hnrnpul2, Eml3, Rom1, Carnmt1, Cd274, Ric1, Cep55, ENSMUSG00000069554, Tctn3, Entpd1, Hps1, Gm16244, Sufu, Cacul1, ENSMUSG00000092655, Il15ra, Skida1, Enkur, Thnsl1, Dph7, Ndor1, Tmem203, Paxx,
Ubac1, Inpp5e, Urm1, Fnbp1, Ass1, Zbtb43, Mmadhc, Gm13483, Wipf1, Nckap1, Ttc17, Qser1, Zfp106, Bloc1s6, Bloc1s6os, Dut, Ciao1, Tmem127, Stard7, ENSMUSG00000103957, Btbd3, Rrbp1, Nxt1, Gzf1, Gins1,
Csnk2a1, Dnmt3b, ENSMUSG00000079000, Spag4, Cpne1, Rbm12, Gm28036, Ndrg3, Src, Nelfcd, Ctsz, Eif5a2, 1700112D23Rik, Ccna2, D3Ertd751e, Sclt1, 4930577N17Rik, Tsc22d2, Gmps, Trim59, Gatb, ENSMUSG00000085527, ENSMUSG00000093390, Atp8b2, Ints3,
Psmb4, Polr3gl, Rnf115, Polr3c, Phtf1, Phtf1os, Gstm5, 4933431E20Rik, Trmt13, Gm43823, 9530052C20Rik, Gm43573, Plag1, Chchd7, Ndufaf6, Rbm12b2, Otud6b, Cpne3, Pnisr, Tesk1, Exosc3, Atpaf1, Faah, Zmpste24, Kpna6,
Wasf2, Trnp1, Gpn2, Pdik1l, Man1c1, Gale, Gm29367, Ube4b, Fam133b, Gm43017, Orc5, 6030443J06Rik, Gpn1, ENSMUSG00000107142, Afap1, Cdkl2, Mrps18c, Helq, Gm43511, Glmn, Rpap2, 2210016L21Rik, Gcn1, Acad10, Arpc3,
Hip1, Cyth3, ENSMUSG00000097287, Rasl11a, Pot1a, Zc3hav1, Cul1, ENSMUSG00000052241, Rnf103, Chmp3, ENSMUSG00000107406, Tgoln1, Exoc6b, Sfxn5, Pcyox1, Mcm2, Crbn, Sumf1, Bhlhe41, Itpr2, Etfbkmt, Leng1, Gm15929, Zfp787, Gm45841,
Clcn4, Mir5620, Ap2s1, Fkrp, Zfp296, Clasrp, Zfp790, ENSMUSG00000063623, Zfp568, Cebpg, ENSMUSG00000108333, Grin2d, Mtmr10, Gm45212, Tm2d3, Ticrr, Prc1, Tmem135, Gm44995, Fzd4, Pak1, Gdpd5, Rps3, Snord15a, Ctr9,
Slc68a2, Cdr2, Plk1, ENSMUSG00000086942, Atxn2l, Kat8, Rusf1, Stk32c, Lrrc27, Gm45328, Rassf7, Taldo1, Tnfrsf22, Snapc2, Mir7654, Cars2, Rasa3, Cdc16, Atp7b, Alg11, Tacc1, Nsd3, Fnta, Erlin2, Slc25a42,
Upf1, Ifi30, ENSMUSG00000110575, Mir7240, Hmox1, Tecr, Dnajb1, Lonp2, Gm45640, Slc38a7, Dync1li2, ENSMUSG00000110630, Ca7, Gfod2, Zfp821, Glg1, Znrf1, Gan, Cotl1, Mthfsd, Coa6, Zfp599, Gm39307, Bcl9l, Neo1,
Clpx, Spg21, Prtg, Pigb, Pigbos1, Rwdd2a, Pgm3, Uba5, Acad11, Twf2, Tusc2, Nradd, Exog, 4930516B21Rik, Gm6787, Cul4b, Utp14a, Mtmr1, Plxna3, Pola1, Amer1, Ammecr1, Rragb, Eif1ax, Siah1b,
Lypla1, Gm37988, Snhg6, Arhgef4, Maip1, Tyw5, Orc2, Cflar, Fam117b, Chpf, Tmem198, Usp40, Agap1, Ube2f, Hdac4, Bok, Zranb3, R3hdm1, Rassf5, Cyb5r1, Swt1, Trmt1l, Lamc1, Zbtb37, Gas5,
Gm26224, ENSMUSG00000099119, Desi2, Smyd3, Kctd3, Rps6kc1, Rcor3, Cenpw, Wasf1, Cdc40, Gm47580, Gja1, ENSMUSG00000045391, Chchd10, Palm, Sbno2, Uqcr11, Gm29093, Tmprss9, Aldh1l2, 5730420D15Rik, Pawr, Stat6, Lif, Egfr,
Actr2, Slc1a4, Cfap36, Ccdc88a, Lsm11, Rmnd5b, Galnt10, Cops3, Adora2b, Adprm, Sco1, Rab34, Nf1, Synrg, Pctp, Hlf, Fam117a, Gm11521, Scrn2, Med1, Mien1, Gm12352, Zpbp2, P3h4, ENSMUSG00000065767,
Hrob, Smurf2, Ush1g, Otop2, Rnf157, Ubald2, Socs3, Cant1, Endov, A930037H05Rik, Bahcc1, Narf, Kidins220, ENSMUSG00000113774, F730043M19Rik, Hectd1, Dtd2, Klhdc1, Ppp2r5e, Sgpp1, ENSMUSG00000097729, Med6, Sptlc2, Ttc7b, Ppp4r3a,
D130020L05Rik, Atxn3, Itpk1, Zfyve21, Xrcc3, Psma2, Mrpl32, ENSMUSG00000105238, Smim13, Dek, ENSMUSG00000114681, Arl10, Slc12a7, Cast, Hmgcr, Fcho2, Ptcd2, Mrps27, Trappc13, Trim23, Shld3, Gm47794, Ppp3cb, 1810062O18Rik, ENSMUSG00000099966,
Zswim8, Anxa11, Slmap, Acin1, 1700123O20Rik, Pspc1, Fzd3, Nadk2, Emc2, Gm10373, Med30, Derl1, Tbc1d31, Ptk2, Gm49066, Slc33a2, Mief1, Prickle1, Naa60, Gm20695, Mir484, Klhl24, 1300002E11Rik, Sec22a, Timmdc1,
Ift57, Bbx, Ifnar2, Son, Atp5po, ENSMUSG00000087190, ENSMUSG00000089525, Flywch1, Gm16275, Pdpk1, Mrps34, Eme2, Ciao3, Ndufv3, Brd4, Gm26549, Ppt2, Gm20460, Zbtb12, Crem, Mib1, ENSMUSG00000097413, Ctnna1, Dele1, 1700086O06Rik
